Organism: Homo sapiens
Source: miEAA, miRPathDB GO Molecular function mature

microRNAs (18):
- hsa-miR-200b-3p
- hsa-miR-222-3p
- hsa-miR-200c-3p
- hsa-miR-625-3p
- hsa-miR-5581-3p
- hsa-miR-16-5p
- hsa-miR-615-3p
- hsa-miR-34a-5p
- hsa-miR-155-5p
- hsa-miR-519c-3p
- hsa-miR-34c-5p
- hsa-miR-429
- hsa-miR-22-3p
- hsa-miR-5089-3p
- hsa-miR-328-3p
- hsa-miR-6069
- hsa-miR-199a-3p
- hsa-miR-193b-3p

microRNA set: heat shock protein binding
